Gene list: PMC10042326-Table 10.XLSX-ER-UPR-S10 Table ER UPR And Autophagy Genes Upregulated In FSGS MN IgAN And DN
Species: Homo sapiens
Database: Enrichr library Rummagene signatures
Study: PMC10042326
Set type: gene sets mined from supplementary tables of open-access papers
Resource: https://rummagene.com/

Labelled down (71):
- DNAJA1 (DnaJ heat shock protein family (Hsp40) member A1)
- CCT7 (chaperonin containing TCP1 subunit 7)
- ACTN4 (actinin alpha 4)
- ERP29 (endoplasmic reticulum protein 29)
- BAK1 (BCL2 antagonist/killer 1)
- KDELR3 (KDEL endoplasmic reticulum protein retention receptor 3)
- SEC13 (SEC13 homolog, nuclear pore and COPII component)
- GMPPA (GDP-mannose pyrophosphorylase A)
- BAX (BCL2 associated X, apoptosis regulator)
- HSPA8 (heat shock protein family A (Hsp70) member 8)
- MANF (mesencephalic astrocyte derived neurotrophic factor)
- RBX1 (ring-box 1)
- DNAJC3 (DnaJ heat shock protein family (Hsp40) member C3)
- TMED9 (transmembrane p24 trafficking protein 9)
- DERL1 (derlin 1)
- SREBF1 (sterol regulatory element binding transcription factor 1)
- DNAJC1 (DnaJ heat shock protein family (Hsp40) member C1)
- SEC61B (SEC61 translocon subunit beta)
- PLAA (phospholipase A2 activating protein)
- VCP (valosin containing protein)
- MAN2B1 (mannosidase alpha class 2B member 1)
- BET1 (Bet1 golgi vesicular membrane trafficking protein)
- UBE2J1 (ubiquitin conjugating enzyme E2 J1)
- FKBP14 (FKBP prolyl isomerase 14)
- RPN2 (ribophorin II)
- SEC24D (SEC24 homolog D, COPII component)
- TAP1 (transporter 1, ATP binding cassette subfamily B member)
- SRPRB (SRP receptor subunit beta)
- XBP1 (X-box binding protein 1)
- PFDN2 (prefoldin subunit 2)
- PPP2R5B (protein phosphatase 2 regulatory subunit B'beta)
- UBXN1 (UBX domain protein 1)
- SIL1 (SIL1 nucleotide exchange factor)
- SSR4 (signal sequence receptor subunit 4)
- PDIA6 (protein disulfide isomerase family A member 6)
- BCAP31 (B cell receptor associated protein 31)
- LMNA (lamin A/C)
- UBE2I (ubiquitin conjugating enzyme E2 I)
- ARF4 (ARF GTPase 4)
- PDIA5 (protein disulfide isomerase family A member 5)
- SEC24C (SEC24 homolog C, COPII component)
- DNAJB2 (DnaJ heat shock protein family (Hsp40) member B2)
- ATXN3 (ataxin 3)
- SAR1B (secretion associated Ras related GTPase 1B)
- COPB2 (coat protein complex I subunit beta 2)
- LMAN2 (lectin, mannose binding 2)
- PDIA4 (protein disulfide isomerase family A member 4)
- COPB1 (coat protein complex I subunit beta 1)
- CCT4 (chaperonin containing TCP1 subunit 4)
- DPAGT1 (dolichyl-phosphate N-acetylglucosaminephosphotransferase 1)
- PGM3 (phosphoglucomutase 3)
- MAN1B1 (mannosidase alpha class 1B member 1)
- UBA52 (ubiquitin A-52 residue ribosomal protein fusion product 1)
- CREB3 (cAMP responsive element binding protein 3)
- NGLY1 (N-glycanase 1)
- GMPPB (GDP-mannose pyrophosphorylase B)
- SEC61G (SEC61 translocon subunit gamma)
- HTRA2 (HtrA serine peptidase 2)
- EIF2S1 (eukaryotic translation initiation factor 2 subunit alpha)
- NANS (N-acetylneuraminate synthase)
- HSPA5 (heat shock protein family A (Hsp70) member 5)
- BAG2 (BAG cochaperone 2)
- NR3C1 (nuclear receptor subfamily 3 group C member 1)
- EXTL2 (exostosin like glycosyltransferase 2)
- SSR2 (signal sequence receptor subunit 2)
- TRAF2 (TNF receptor associated factor 2)
- UFD1 (ubiquitin recognition factor in ER associated degradation 1)
- DERL2 (derlin 2)
- SHC1 (SHC adaptor protein 1)
- YIF1A (Yip1 interacting factor homolog A, membrane trafficking protein)
- MOGS (mannosyl-oligosaccharide glucosidase)
